# hydroxymethylglutaryl-CoA synthase activity

Organism: Macaca mulatta
Source: Gene Ontology annotations
Aspect: molecular function
Evidence codes: IBA biological aspect of ancestor; IEA electronic annotation

Catalysis of the reaction: acetoacetyl-CoA + acetyl-CoA + H2O = (S)-3-hydroxy-3-methylglutaryl-CoA + CoA + H+.

Genes annotated directly (2):
- HMGCS1 (3-hydroxy-3-methylglutaryl-CoA synthase 1): enables, IBA; IEA
- HMGCS2 (3-hydroxy-3-methylglutaryl-CoA synthase 2): enables, IBA; IEA

Identifier: GO:0004421
Parent terms: is a acyltransferase activity, acyl groups converted into alkyl on transfer
